Term: ICD10:N2
Species: Homo sapiens
Database: DISEASES (Jensen lab), knowledge channel; confidence from 1 to 5

Genes annotated directly: confidence 5, MedlinePlus (11):
AQP2 AVPR2 CASR CLDN14 CYP27B1 FGF23 IL1RN KL ORAI1 SLC26A1 SPP1
